Compound: WAY-311045
Species: Homo sapiens
Database: Probes & Drugs

Targets (4):
- HSD17B10 (hydroxysteroid 17-beta dehydrogenase 10): biochemical pActivity 4.4
- KDM1A (lysine demethylase 1A): biochemical pActivity 4.59
- MAPT (microtubule associated protein tau): biochemical pActivity 4.45
- TSHR (thyroid stimulating hormone receptor): biochemical pActivity 4.5
